# 7-hydroxycoumarin

Organism: Homo sapiens
Source: DSigDB
Evidence: text mining of abstracts

Genes named with it (5):
- CYGB (cytoglobin): PMID 21677062, 24752627, 23096085, 20100815, 23886573, 23946123
- CYP2C8 (cytochrome P450 family 2 subfamily C member 8): PMID 21362475, 24661945, 23946123, 23946123, 23946123, 23946123
- GPX1 (glutathione peroxidase 1): PMID 24997539, 21946110, 24928516, 24661945, 24138888
- MAOB (monoamine oxidase B): PMID 23182697, 23182697, 23153282, 23153282, 23803166, 23184853
- SLC7A1 (solute carrier family 7 member 1): PMID 24080584, 24997539, 21946110, 20839909, 24138888
